# methenyltetrahydrofolate cyclohydrolase activity

Organism: Saccharomyces cerevisiae S288C
Source: Gene Ontology annotations
Aspect: molecular function
Evidence codes: EXP inferred from experiment; IBA biological aspect of ancestor; IDA direct assay; IEA electronic annotation; IMP mutant phenotype; RCA reviewed computational analysis

Catalysis of the reaction: 5,10-methenyltetrahydrofolate + H2O = 10-formyltetrahydrofolate.

Genes annotated directly (2):
- ADE3 (trifunctional formate-tetrahydrofolate ligase/methenyltetrahydrofolate cyclohydrolase/methylenetetrahydrofolate dehydrogenase ADE3): enables, EXP PMID:3514599; IMP PMID:8464869; IEA; IBA; 3 more
- MIS1 (trifunctional formate-tetrahydrofolate ligase/methenyltetrahydrofolate cyclohydrolase/methylenetetrahydrofolate dehydrogenase MIS1): enables, IDA PMID:3528153; IEA; IBA; RCA (part of chorismate metabolic process; occurs in cytosol; has input 10-formyltetrahydrofolyl-(Glu)n polyanion; has input hydron; has output water); 2 more

Identifier: GO:0004477
Synonyms: 5,10-methenyl-THF cyclohydrolase activity
Parent terms: is a cyclohydrolase activity
